microRNA set: delayed rectifier potassium channel activity
Species: Homo sapiens
Database: miEAA, miRPathDB GO Molecular function mature

microRNAs (2):
hsa-miR-708-5p, hsa-miR-888-3p
